Yellow (YLW)
Drosophila melanogaster, FlyBase gene groups

Identifier: FBgg0000086

Members (14):
y yellow-b yellow-c yellow-d yellow-d2 yellow-e yellow-e2 yellow-e3 yellow-f yellow-f2 yellow-g yellow-g2 yellow-h yellow-k
